Organism: Caenorhabditis elegans
Source: WormEnrichr library Anatomic Associations WormBase 2018
Set type: genes associated with an anatomical structure

Genes (102):
- daf-37 (G-protein coupled receptor daf-37)
- ift-81 (Intraflagellar transport protein 81 homolog)
- mapk-15 (Mitogen-activated protein kinase 15)
- Y55D5A.1 (Mediator complex subunit 8)
- srg-41 (Serpentine receptor class gamma)
- efn-2 (Ephrin RBD domain-containing protein)
- arrd-4 (Arrestin C-terminal-like domain-containing protein)
- sox-3 (Transcription factor sox-3)
- daf-22 (Non-specific lipid-transfer protein-like 2)
- lite-1 (High-energy light unresponsive protein 1)
- kvs-1 (BTB domain-containing protein)
- eat-4 (Major facilitator superfamily (MFS) profile domain-containing protein;putative vesicular glutamate transporter eat-4)
- peli-1 (Protein pellino)
- pdf-1 (Pigment dispersing factor homolog pdf-1)
- sra-9 (Serpentine receptor class alpha-9)
- srbc-64 (Serpentine Receptor, class BC (Class B-like))
- C39D10.5 ('chromo' domain containing protein)
- tbb-4 (Tubulin beta-4 chain)
- cng-2 (Cyclic nucleotide-binding domain-containing protein)
- trak-1 (HAP1 N-terminal domain-containing protein)
- npr-22 (Neuropeptide receptor 22)
- dyf-11 (TRAF3-interacting protein 1)
- ins-22 (putative insulin-like peptide alpha-type 2)
- dpy-14 (Nematode cuticle collagen N-terminal domain-containing protein)
- trpa-1 (Ion transport domain-containing protein;Transient receptor potential cation channel subfamily A member 1 homolog)
- sod-5 (Superoxide dismutase)
- egl-4 (cGMP-dependent protein kinase;cGMP-dependent protein kinase egl-4)
- clc-6 (Clc-like protein)
- mir-124 (ncRNA)
- elpc-1 (Elongator complex protein 1)
- ttx-3 (LIM/homeobox protein ttx-3)
- bra-1 (MYND-type domain-containing protein)
- wrk-1 (Ig-like domain-containing protein)
- inx-18 (Innexin)
- nphp-4 (uncharacterized protein)
- arrd-17 (Arrestin domain-containing protein 17)
- tax-6 (Serine/threonine-protein phosphatase 2B catalytic subunit)
- zig-4 (Zwei Ig domain protein zig-4)
- K07C11.10 (BBSome-interacting protein 1)
- nlp-57 (Neuropeptide-Like Protein)
- zig-5 (Zwei Ig domain protein zig-5)
- C33A12.4 (TFIP11)
- mks-5 (Protein fantom)
- daf-25 (Dauer abnormal formation protein 25)
- odr-4 (Odorant response abnormal protein 4)
- ttbk-6 (Inactive tau-tubulin kinase ttbk-6)
- inx-19 (Innexin-19)
- gpa-14 (Guanine nucleotide-binding protein alpha-14 subunit)
- cam-1 (Tyrosine-protein kinase receptor cam-1)
- pnc-1 (nicotinamidase)
- jbts-14 (Transmembrane protein 237 homolog)
- ttx-7 (Inositol monophosphatase ttx-7)
- mls-2 (Homeobox protein mls-2)
- cank-26 (Cilia- and flagella-associated protein 157)
- ida-1 (Receptor-type tyrosine-protein phosphatase-like ida-1)
- eri-6 (Enhanced RNAI (RNA interference))
- nlp-8 (SFDRMGGTEFGLM)
- maph-9 (Protein maph-9)
- osm-3 (Osmotic avoidance abnormal protein 3)
- tax-2 (Cyclic nucleotide-binding domain-containing protein)
- ins-7 (Insulin-like peptide 7;putative insulin-like peptide beta-type 4)
- snf-5 (Sodium-dependent transporter snf-5)
- nlp-10 (Neuropeptide-Like Protein)
- kin-29 (Serine/threonine-protein kinase kin-29)
- asna-1 (ATPase asna-1)
- sgk-1 (Serine/threonine-protein kinase sgk-1)
- tub-1 (Tubby protein homolog 1)
- nlp-14 (Neuropeptide-Like Protein)
- elpc-3 (Elongator complex protein 3)
- R102.2 (DUF4440 domain-containing protein)
- unc-103 (Cyclic nucleotide-binding domain-containing protein;Potassium voltage-gated channel unc-103)
- npr-5 (G-protein coupled receptors family 1 profile domain-containing protein)
- hlh-29 (BHLH domain-containing protein)
- cnx-1 (Calnexin)
- odr-8 (Ufm1-specific protease)
- pkc-2 (Protein kinase C;Protein kinase C-like 2)
- ins-5 (Putative insulin-like peptide beta-type 6)
- glp-1 (glp-1/Notch intracellular domain)
- flp-13 (SPSAVPLIRF-amide)
- unc-36 (Voltage-dependent calcium channel unc-36)
- dac-1 (Dachshund homolog dac-1)
- dyf-3 (Clusterin-associated protein 1 homolog)
- srd-23 (Serpentine Receptor, class D (Delta))
- rgs-3 (RGS domain-containing protein;Regulator of G-protein signaling rgs-3)
- gpa-15 (Guanine nucleotide-binding protein alpha-15 subunit)
- flp-21 (GLGPRPLRF-amide)
- arr-1 (Beta-arrestin arr-1)
- myrf-1 (Myelin regulatory factor homolog 1, N-terminal)
- selt-1.1 (Thioredoxin reductase-like selenoprotein T homolog selt-1.1)
- daf-28 (uncharacterized protein)
- gcy-27 (Receptor-type guanylate cyclase gcy-27)
- daf-38 (G-protein coupled receptor daf-38)
- tyra-3 (G-protein coupled receptors family 1 profile domain-containing protein)
- nphp-1 (Nephrocystin-1-like protein)
- osm-9 (Ion transport domain-containing protein)
- srbc-66 (Serpentine Receptor, class BC (Class B-like))
- dyf-2 (WD repeat-containing protein dyf-2)
- ttbk-3 (non-specific serine/threonine protein kinase)
- ceh-13 (Homeobox protein ceh-13)
- snet-1 (Protein snet-1)
- eri-7 (Enhanced RNAI (RNA interference))
- dop-3 (Dopamine receptor 3)

Set: ASKL(WBbt:0003884)
